# Adenosine (HMDB00050)

Organism: Homo sapiens
Source: Enrichr library HMDB Metabolites
Set type: enzymes and proteins linked to a metabolite
Resource: http://www.hmdb.ca/downloads

Genes (19):
ADORA1 ADK ADORA2B DCK NT5C1B NT5C AHCY NT5C2 SLC35B2 SLC35B3 NT5M ADORA3 ADA NT5C3A PNP NT5C1A AHCYL2 AHCYL1 ADORA2A
